GO term: thrombin-activated receptor signaling pathway
Species: Homo sapiens
Database: Gene Ontology annotations
Description: A G protein-coupled receptor signaling pathway initiated by thrombin binding to its receptor on the surface of a target cell, and ending with the regulation of a downstream cellular process.
Identifier: GO:0070493
Synonyms: thrombin receptor signaling pathway; thrombin receptor signalling pathway
Parent terms: is a G protein-coupled receptor signaling pathway
Aspect: biological process
Evidence codes: IDA direct assay; IEA electronic annotation; ISS sequence or structural similarity

Genes annotated directly (6):
- HPGD (15-hydroxyprostaglandin dehydrogenase): involved in, ISS; IEA
- F2 (coagulation factor II, thrombin): involved in, IDA PMID:11309392; IDA PMID:7559487
- IQGAP2 (IQ motif containing GTPase activating protein 2): involved in, IDA PMID:12515716
- PLEK (pleckstrin): involved in, IDA PMID:7782310; IEA
- DGKQ (diacylglycerol kinase theta): involved in, IDA PMID:15632189
- F2R (coagulation factor II thrombin receptor): involved in, IDA PMID:1672265; IEA

Genes annotated directly: involved in, IEA (5):
GP1BA, F2RL1, F2RL2, F2RL3, VPS54
